Transcription factor: MXD3 (MAX dimerization protein 3)
Species: Homo sapiens
Database: ChEA3 tissue library, muscle
Content: genes co-expressed with the factor in samples of this tissue

Co-expressed genes (300):
CHTF18 KIFC1 C21orf58 LMNB2 CIT TOP2A FANCG TROAP TACC3 LMNB1 LIG1 NUSAP1 PRC1 KIF11 NUF2 SPAG5 PSRC1 CDK1 IQGAP3 CCNA2 CCNB2 PKMYT1 TEDC2 ARHGAP11A NCAPD2
PBK KIF4A TIMELESS KIF2C CNTROB KIF15 RECQL4 ZWINT NSD2 RACGAP1 BIRC5 CDCA4 POLD1 ESPL1 KIF23 POC1A CENPU DDX12P E2F1 TTK FANCA TPX2 DLGAP5 BUB1B PLK4
CDC25C PIMREG NDC80 GTSE1 MELK EME1 CCNB1 KIF18B SKA3 DEPDC1 CENPA RCCD1 CDCA5 HASPIN INCENP KIF20A TCF19 MKI67 TMPO CENPH NCAPG CDK2 NEMP1 ASF1B DSN1
H2AX KIF22 CEP55 NCAPG2 SMC4 FOXM1 NCAPH MCM3 CENPE CDKN3 TK1 NONO UBE2C ASPM HMMR CKAP2L CDCA3 CDCA8 BLM ANLN MCM5 MCM4 NEK2 CENPM PLK1
PASK ZNF367 FBXO5 AC004381.6 CENPF EZH2 MCM2 RAD54L TICRR SRSF2 CENPO RUMY3 HNRNPK FANCI HMGN1 CDC45 NEIL3 RP11-22B23.1 RNASEH2A TYMS SUPT16H SHCBP1 HNRNPUL1 RUMY2 RAD51AP1
EWSR1 CCNE2 KNL1 ARL6IP1 NUP85 RCC2 DTL FEN1 PTTG1 CDC20 BUB1 NASP WDHD1 SLBP CKAP2 SAE1 RPL18 PCNA HNRNPL RRM1 RPL7A RUMY1 CIP2A CDT1 DYNC2I2
GGH RRM2 DDX11 CENPW HMG20B SRSF1 UHRF1 RP11-381E24.1 RBM10 CHAF1A KIF20B GINS1 KHDRBS1 CENPK RPL4 ZNF887P ZWILCH MCM7 DHFR TRAIP RAD51 ILF3 MAD2L1 HJURP KIF14
TUBA1B CEP72 CCNF MCM10 SF3B2 CENPI WDR76 TUBB POLE2 HNRNPH1 STMN1 HMGB1 SAPCD2 MTA2 CDCA2 HNRNPA1 RP11-564D11.3 RUMY4 DEPDC1B RMI2 USP1 PTBP1 GINS2 EXO1 KHSRP
ECT2 MTFR2 MCM6 FN3KRP TRIP13 MIS18A MASTL LRRC45 RFWD3 SRSF3 UBE2S HMGB2 MSH6 DCLRE1B ARHGAP19 DNMT1 MYBL2 CDC6 NCAPD3 RTKN DNAJC9 ODF2 MSH2 SMPD4 HELLS
SACK1D CDC7 SMARCB1 ERCC6L RFC3 KNTC1 TUBB4B U2AF2 PLCG1 AURKB DAZAP1 SNRPB SGO2 PSMC3IP POLA2 JPT2 HMGN2 NUDT21 CAD RFC4 BORA ILF2 FUS NRM HNRNPC
E2F2 CDK5RAP3 TRIM28 EIF4H SPC24 KMT5C EEF2 TONSL HNRNPAB MTA1 FANCD2 PRMT6 SNRPA PRKCSH PAICS KPNA2 PKN3 HMGB3 SSRP1 CSNK1E ARF1 KIF18A C18orf54 RPS7 DBF4
ARL6IP6 TDP1 BRIP1 RP11-599J14.2 DVL2 POLQ NDOR1 RFC5 MSTO2P AURKA RRP1B DUT HNRNPD TOPBP1 TEX14BP CLK2 VRK1 RNF40 ARHGAP39 WDR6 CD2BP2 SKP2 PPIA DNA2 MORF4L2
